Relations of Homo sapiens SH2D1B in curated interaction databases, through Pathway Commons

SH2D1B interacts with ABLIM1 (BioGRID) [PMID 33961781]; AGR2 (IntAct/BioGRID) [PMID 32296183]; APP (BioGRID) [PMID 21832049]; AR (IntAct/BioGRID) [PMID 24728074]; BLK (IntAct/BioGRID) [PMID 32296183]; CD244 (IntAct/HPRD) [PMID 11689425, 23346089, 24642916]; CD84 (IntAct/BioGRID/HPRD) [PMID 11689425, 12115647, 12928397, 23322602]; DAPP1 (IntAct) [PMID 23322602]; DDIT4L (IntAct) [PMID 32296183]; EGFR (BioGRID) [PMID 22973453]; ERBB2 (IntAct/BioGRID) [PMID 16273093, 22973453]; ERBB3 (BioGRID) [PMID 22973453]; ERBB4 (BioGRID) [PMID 22973453]; FOS (IntAct) [PMID 32814053]; GAB1 (IntAct/BioGRID) [PMID 24728074]; HSPA1A (BioGRID) [PMID 25814554]; HSPA1B (BioGRID) [PMID 25814554]; HSPA7 (BioGRID) [PMID 25814554]; HSPA8 (IntAct) [PMID 25814554]; INPP5D (IntAct) [PMID 23322602]; KIT (IntAct/BioGRID) [PMID 24728074]; LY9 (HPRD) [PMID 11689425]; MAGEB4 (IntAct/BioGRID) [PMID 32296183]; MAPK8IP2 (IntAct/BioGRID) [PMID 25814554]; MEOX2 (BioGRID) [PMID 32296183].
SH2D1B interacts with MET (IntAct/BioGRID) [PMID 24728074]; NFKBID (IntAct/BioGRID) [PMID 32296183]; NUTM1 (BioGRID) [PMID 32296183]; OLIG1 (IntAct/BioGRID) [PMID 25814554]; PECAM1 (IntAct) [PMID 23322602]; PLCG1 (IntAct) [PMID 24642916]; PLCG2 (IntAct) [PMID 24642916]; PRDX1 (IntAct/BioGRID) [PMID 21988832]; PRMT3 (BioGRID) [PMID 33961781]; PTK2 (IntAct/BioGRID) [PMID 25814554]; PTPN18 (IntAct) [PMID 23322602]; ROBO1 (BioGRID) [PMID 33961781]; SH2D1A (IntAct) [PMID 16920955]; SIRPA (BioGRID) [PMID 33961781]; SLAMF1 (IntAct/BioGRID/HPRD) [PMID 10549287, 11689425, 22974441]; SLAMF6 (IntAct) [PMID 16920955, 23346089]; SLAMF7 (IntAct) [PMID 24642916]; SRC (IntAct) [PMID 32814053]; STAT4 (IntAct/BioGRID) [PMID 25814554]; TCF12 (IntAct) [PMID 32296183]; TGFB1I1 (IntAct) [PMID 23322602]; TNK2 (IntAct/BioGRID) [PMID 32296183]; TRIM54 (IntAct/BioGRID) [PMID 25416956, 32296183]; WFS1 (IntAct) [PMID 32814053].